Organism: Homo sapiens
Source: miEAA, TransmiR Transcription factors precursor

microRNAs (419):
hsa-let-7i, hsa-mir-10392, hsa-mir-10393, hsa-mir-10394, hsa-mir-10396a, hsa-mir-10397, hsa-mir-10399, hsa-mir-103a-1, hsa-mir-107, hsa-mir-11401, hsa-mir-1180, hsa-mir-1181, hsa-mir-1200, hsa-mir-1205, hsa-mir-1207, hsa-mir-12119, hsa-mir-12130, hsa-mir-12136, hsa-mir-1226, hsa-mir-1229, hsa-mir-1234, hsa-mir-1236, hsa-mir-1244-1, hsa-mir-1248, hsa-mir-1255b-2,
hsa-mir-1256, hsa-mir-126, hsa-mir-1266, hsa-mir-1271, hsa-mir-1278, hsa-mir-1284, hsa-mir-1285-1, hsa-mir-1288, hsa-mir-129-1, hsa-mir-1291, hsa-mir-1292, hsa-mir-1293, hsa-mir-1302-10, hsa-mir-1302-11, hsa-mir-1302-2, hsa-mir-1302-3, hsa-mir-1302-5, hsa-mir-1304, hsa-mir-1306, hsa-mir-1307, hsa-mir-1322, hsa-mir-1343, hsa-mir-140, hsa-mir-142, hsa-mir-144,
hsa-mir-146a, hsa-mir-151a, hsa-mir-1537, hsa-mir-1539, hsa-mir-155, hsa-mir-15b, hsa-mir-16-2, hsa-mir-17, hsa-mir-181a-2, hsa-mir-181b-2, hsa-mir-181c, hsa-mir-181d, hsa-mir-1843, hsa-mir-186, hsa-mir-188, hsa-mir-18a, hsa-mir-1908, hsa-mir-191, hsa-mir-1914, hsa-mir-194-1, hsa-mir-1976, hsa-mir-19a, hsa-mir-19b-1, hsa-mir-20a, hsa-mir-21,
hsa-mir-2110, hsa-mir-215, hsa-mir-219a-1, hsa-mir-2277, hsa-mir-2278, hsa-mir-2355, hsa-mir-23b, hsa-mir-24-1, hsa-mir-2467, hsa-mir-27b, hsa-mir-2909, hsa-mir-29b-2, hsa-mir-29c, hsa-mir-3064, hsa-mir-30c-1, hsa-mir-30e, hsa-mir-3115, hsa-mir-3121, hsa-mir-3122, hsa-mir-3128, hsa-mir-3130-2, hsa-mir-3136, hsa-mir-3138, hsa-mir-3142, hsa-mir-3143,
hsa-mir-3146, hsa-mir-3150a, hsa-mir-3153, hsa-mir-3157, hsa-mir-3158-1, hsa-mir-3160-1, hsa-mir-3175, hsa-mir-3177, hsa-mir-3178, hsa-mir-3184, hsa-mir-3186, hsa-mir-3189, hsa-mir-3190, hsa-mir-3191, hsa-mir-3193, hsa-mir-3198-2, hsa-mir-32, hsa-mir-320a, hsa-mir-320b-2, hsa-mir-324, hsa-mir-326, hsa-mir-335, hsa-mir-33a, hsa-mir-3605, hsa-mir-361,
hsa-mir-3614, hsa-mir-3615, hsa-mir-3618, hsa-mir-362, hsa-mir-3648-2, hsa-mir-3651, hsa-mir-3652, hsa-mir-3654, hsa-mir-3655, hsa-mir-3662, hsa-mir-3675, hsa-mir-3677, hsa-mir-3678, hsa-mir-3684, hsa-mir-3912, hsa-mir-3913-1, hsa-mir-3913-2, hsa-mir-3917, hsa-mir-3928, hsa-mir-3942, hsa-mir-423, hsa-mir-425, hsa-mir-4252, hsa-mir-4256, hsa-mir-4257,
hsa-mir-4289, hsa-mir-4295, hsa-mir-4308, hsa-mir-4315-1, hsa-mir-4315-2, hsa-mir-4422, hsa-mir-4425, hsa-mir-4434, hsa-mir-4435-2, hsa-mir-4437, hsa-mir-4440, hsa-mir-4441, hsa-mir-4444-1, hsa-mir-4446, hsa-mir-4448, hsa-mir-4449, hsa-mir-4457, hsa-mir-4467, hsa-mir-4477b, hsa-mir-4482, hsa-mir-4484, hsa-mir-4485, hsa-mir-4489, hsa-mir-4503, hsa-mir-4504,
hsa-mir-4505, hsa-mir-4506, hsa-mir-4507, hsa-mir-4508, hsa-mir-4511, hsa-mir-4512, hsa-mir-4513, hsa-mir-4515, hsa-mir-4518, hsa-mir-4519, hsa-mir-451a, hsa-mir-4522, hsa-mir-4523, hsa-mir-4524a, hsa-mir-4537, hsa-mir-4538, hsa-mir-4539, hsa-mir-4638, hsa-mir-4639, hsa-mir-4642, hsa-mir-4644, hsa-mir-4646, hsa-mir-4648, hsa-mir-4651, hsa-mir-4655,
hsa-mir-4657, hsa-mir-4660, hsa-mir-4666a, hsa-mir-4668, hsa-mir-4683, hsa-mir-4685, hsa-mir-4706, hsa-mir-4712, hsa-mir-4716, hsa-mir-4720, hsa-mir-4721, hsa-mir-4723, hsa-mir-4727, hsa-mir-4728, hsa-mir-4729, hsa-mir-4730, hsa-mir-4732, hsa-mir-4751, hsa-mir-4753, hsa-mir-4754, hsa-mir-4755, hsa-mir-4756, hsa-mir-4757, hsa-mir-4761, hsa-mir-4765,
hsa-mir-4766, hsa-mir-4771-2, hsa-mir-4777, hsa-mir-4779, hsa-mir-4782, hsa-mir-4786, hsa-mir-4795, hsa-mir-4803, hsa-mir-4804, hsa-mir-484, hsa-mir-486-1, hsa-mir-499a, hsa-mir-5001, hsa-mir-5006, hsa-mir-5009, hsa-mir-500a, hsa-mir-500b, hsa-mir-501, hsa-mir-502, hsa-mir-5047, hsa-mir-5087, hsa-mir-5088, hsa-mir-5090, hsa-mir-5091, hsa-mir-5093,
hsa-mir-5094, hsa-mir-5188, hsa-mir-5194, hsa-mir-5196, hsa-mir-532, hsa-mir-544b, hsa-mir-548aa-2, hsa-mir-548aw, hsa-mir-548d-1, hsa-mir-548k, hsa-mir-548l, hsa-mir-548o-2, hsa-mir-548u, hsa-mir-553, hsa-mir-554, hsa-mir-555, hsa-mir-558, hsa-mir-5581, hsa-mir-5585, hsa-mir-559, hsa-mir-564, hsa-mir-5684, hsa-mir-5692c-2, hsa-mir-5695, hsa-mir-5696,
hsa-mir-5697, hsa-mir-5787, hsa-mir-579, hsa-mir-580, hsa-mir-581, hsa-mir-586, hsa-mir-589, hsa-mir-593, hsa-mir-598, hsa-mir-6070, hsa-mir-6077, hsa-mir-6079, hsa-mir-6081, hsa-mir-6083, hsa-mir-611, hsa-mir-612, hsa-mir-6125, hsa-mir-6133, hsa-mir-616, hsa-mir-619, hsa-mir-623, hsa-mir-625, hsa-mir-627, hsa-mir-630, hsa-mir-632,
hsa-mir-636, hsa-mir-639, hsa-mir-643, hsa-mir-644a, hsa-mir-647, hsa-mir-648, hsa-mir-6501, hsa-mir-6504, hsa-mir-6506, hsa-mir-6508, hsa-mir-6512, hsa-mir-6513, hsa-mir-6514, hsa-mir-6515, hsa-mir-6516, hsa-mir-6529, hsa-mir-658, hsa-mir-659, hsa-mir-660, hsa-mir-661, hsa-mir-664a, hsa-mir-6716, hsa-mir-6728, hsa-mir-6729, hsa-mir-6732,
hsa-mir-6733, hsa-mir-6735, hsa-mir-6739, hsa-mir-6741, hsa-mir-6743, hsa-mir-6747, hsa-mir-6748, hsa-mir-6751, hsa-mir-6755, hsa-mir-6758, hsa-mir-6759, hsa-mir-6762, hsa-mir-6766, hsa-mir-6773, hsa-mir-6774, hsa-mir-6779, hsa-mir-6780b, hsa-mir-6781, hsa-mir-6783, hsa-mir-6797, hsa-mir-6798, hsa-mir-6799, hsa-mir-6801, hsa-mir-6802, hsa-mir-6803,
hsa-mir-6804, hsa-mir-6805, hsa-mir-6806, hsa-mir-6807, hsa-mir-6812, hsa-mir-6826, hsa-mir-6831, hsa-mir-6832, hsa-mir-6835, hsa-mir-6837, hsa-mir-6838, hsa-mir-6839, hsa-mir-6840, hsa-mir-6844, hsa-mir-6847, hsa-mir-6848, hsa-mir-6849, hsa-mir-6850, hsa-mir-6851, hsa-mir-6854, hsa-mir-6855, hsa-mir-6856, hsa-mir-6857, hsa-mir-6859-1, hsa-mir-6859-3,
hsa-mir-6862-1, hsa-mir-6862-2, hsa-mir-6863, hsa-mir-6864, hsa-mir-6865, hsa-mir-6866, hsa-mir-6868, hsa-mir-6874, hsa-mir-6877, hsa-mir-6878, hsa-mir-6882, hsa-mir-6884, hsa-mir-6886, hsa-mir-6889, hsa-mir-6890, hsa-mir-6894, hsa-mir-6895, hsa-mir-7-1, hsa-mir-7109, hsa-mir-7111, hsa-mir-760, hsa-mir-761, hsa-mir-762, hsa-mir-7705, hsa-mir-7706,
hsa-mir-7845, hsa-mir-7846, hsa-mir-7847, hsa-mir-7849, hsa-mir-7851, hsa-mir-7854, hsa-mir-7974, hsa-mir-8072, hsa-mir-8075, hsa-mir-8077, hsa-mir-877, hsa-mir-92a-1, hsa-mir-933, hsa-mir-937, hsa-mir-939, hsa-mir-940, hsa-mir-942, hsa-mir-943, hsa-mir-9898

microRNA set: PML
